microRNA set: negative regulation of mesoderm development (GO:2000381)
Species: Mus musculus
Database: miEAA, GO Annotations indirect mature

microRNAs (19):
- mmu-miR-1187
- mmu-miR-1191a
- mmu-miR-1192
- mmu-miR-1948-3p
- mmu-miR-203-3p
- mmu-miR-20a-5p
- mmu-miR-26a-5p
- mmu-miR-3061-3p
- mmu-miR-3065-5p
- mmu-miR-466a-5p
- mmu-miR-466d-5p
- mmu-miR-466e-5p
- mmu-miR-466i-5p
- mmu-miR-466k
- mmu-miR-466l-5p
- mmu-miR-466p-5p
- mmu-miR-495-3p
- mmu-miR-694
- mmu-miR-92a-3p
